Organism: Homo sapiens
Source: Rat Genome Database disease ontology annotations
Evidence codes: IAGP association of genotype and phenotype

Genes annotated directly (1):
- SOX4 (SRY-box transcription factor 4): IAGP from ClinVar; IAGP from OMIM; IAGP from ClinVar PMID:25741868; 1 more

Disease: Coffin-Siris syndrome 10
A Coffin-Siris syndrome characterized by mild to severe intellectual disability, global developmental delay, mild but distinct facial dysmorphism, fifth finger clinodactyly, and small stature that has material basis in heterozygous mutation in the SOX4 gene on chromosome 6p22.3.
Identifier: DOID:0112371
Synonyms: CSS10; IDDSDF; INTELLECTUAL DEVELOPMENTAL DISORDER WITH SPEECH DELAY AND DYSMORPHIC FACIES; SOX4-RELATED CONDITION
Parent terms: is a Coffin-Siris syndrome
